KLC2
Homo sapiens, Harmonizome dataset Pathway Commons Protein-Protein Interactions

kinesin light chain 2. Kinesin is a molecular motor that generates ATP-dependent movement of vesicles and organelles along microtubules. Kinesin consists of 2 light chains, such as KLC2, and 2 heavy chains (see KIF5B; MIM 602809) in a 1:1 stoichiometric ratio (Rahman et al., 1998 [PubMed 9624122]).[supplied by OMIM, Mar 2008] (NCBI Entrez Gene Database, 64837)

Link: http://www.ncbi.nlm.nih.gov/gene/64837
Set type: interacting protein
Association: protein-protein associations from low-throughput or high-throughput protein-protein interaction data
Measurement: association by data aggregation

Genes (872):
CDC5L, VASP, RHOT2, SNPH, RPS6KA5, EIF2B5, PTPN13, RANGAP1, KIF1A, MARK1, SCFD2, YWHAH, PKN2, LEMD3, RAB5A, SMC3, SIGMAR1, PTPN14, RABL6, CLCN7, ZWILCH, CDC42BPG, STX18, CTNND1, YWHAG,
MTREX, WDFY3, FNBP1L, EIF2B4, WASHC4, PPM1A, RIN1, DDX6, RAB10, RALA, KIF5B, EPB41L2, CLTA, BRAF, PITPNA, MAST2, NELFB, SNX14, ERLIN2, TELO2, HADHA, HSPA9, STARD5, ULK3, EIF2B2,
PHLDA3, RBX1, TAOK3, MAPK1, COG5, TTI1, GOLIM4, KIF20B, NF2, NAPA, EIF2B1, AP2M1, RAP1A, PIK3C2A, KIAA0930, HSPD1, RAB7A, RAB3GAP2, ANXA3, PPFIBP1, PCTP, VPS33B, ANXA4, REEP1, TLN1,
VIPAS39, CASK, LUZP1, MON2, CLN5, SNX4, PLEKHG3, ZFP36L2, MAST3, CCDC50, WASH2P, RTN3, ARL2, SEC22B, TBC1D22A, GDI2, ABR, RAB13, SEPTIN11, RICTOR, RAB21, KIFC1, HLA-DRB4, LRCH4, RHOG,
SGK3, RABL2A, CLTC, BCAP31, AIMP2, RASAL2, RAB11FIP1, GOPC, PLEKHA1, XPO4, BACE1, HTT, UBC, ANXA7, ARHGAP8, GALC, RPS6KA1, NSMCE3, ARHGEF1, DENND4A, RBBP5, HLA-DPB1, SCAMP1, CPNE3, LMO7,
SNX12, TGFBRAP1, AIFM1, ABI1, LGR5, STX4, ANKRD11, TOM1, PRKAA1, GOLGA7, ARL6IP1, HAUS1, CDC42SE2, BLOC1S6, CEP170B, ARAP3, STXBP3, RMND1, RAB25, ANXA11, PLEC, DOCK6, SH3PXD2A, RAC1, HOOK1,
VPS51, SNX17, LAMP2, HDAC4, VPS11, OSBPL10, IRF9, ILK, PTPN6, UCHL3, STXBP2, HGS, SHB, RHOT1, DOP1B, PDCD4, CLPB, CAMKK1, CNN2, CCND1, MYOF, SEC61G, MYO6, COPB1, GAPVD1,
HIP1R, PPP2R2A, BCCIP, TEC, KPNB1, PPP2CA, UNC93B1, PLA2G4B, PSEN1, HLA-DRB5, CSNK1A1, ARHGEF2, VAMP8, CIB1, PPM1H, RAB3GAP1, YWHAQ, BAZ1B, KIF11, CDC42BPB, CHMP1A, LSG1, ROCK1, HLA-DQB1, GAA,
RHOF, RB1, YWHAE, ZW10, ATP6V1D, CEP170, SNX5, STX5, FGD4, HLA-B, TBC1D1, RALB, PTP4A1, STK3, SH3GL2, TBC1D15, OXSR1, ATP6V1G1, WDFY1, ITCH, TMED1, WASF2, ATP6V1E1, USP9X, HIP1,
PATL1, AP2A2, GOLPH3L, SNAPIN, SYNE2, SPTBN1, PDCD6, NADK, EXOC1, TUBGCP3, HLA-DRB3, SNAP29, ERGIC1, PSAP, REEP4, BLOC1S4, PDCD6IP, PLEKHA2, SIPA1L3, SFN, SH3RF1, TRIP11, DMTN, GPRC5A, PIK3R3,
BLOC1S2, SPECC1L, HLA-DQA1, VPS25, MVP, NUDC, RAB2A, CHMP6, SORBS2, C1QBP, KIF2A, TLN2, COPA, TRIM32, BLOC1S1, HLA-DQB2, HCFC1, SEPTIN2, PPP2R1B, STAM, NAV1, NEK6, CTNNB1, TBC1D10B, EGFR,
PCYOX1, PPFIA1, ATG3, GBA1, PTK2B, VAC14, SH2D3A, CLASP2, NEK9, GSK3B, SCYL1, LARP1, PRKAG1, CDIPT, VPS28, BLOC1S5, PLEKHA5, CHD4, CRTC1, VIM, ABLIM1, GADD45GIP1, YWHAZ, RASSF8, YIF1A,
CALR, STARD7, DGKQ, ASPSCR1, LAMP1, SACK1B, EZH2, TJP1, CENPV, MAP2K2, PYGO2, BIN1, SEC61A1, ERBB3, PPP1CA, PLA2G4A, SPART, ARHGAP18, VPS33A, DIDO1, DENND1A, CDK11A, HLA-DQA2, CDC42, ELMO3,
ARL8A, TSC2, STX12, IQGAP2, ARL8B, ARF1, ARFGEF1, CSNK2A2, PPP2R5D, ARHGAP17, TRIM24, PTK2, ARFRP1, RANBP17, PKP2, VPS37B, EXOC6, PUM1, PARP8, VPS18, LANCL1, SEPTIN8, SH3RF3, PIN1, RIF1,
HAUS3, NCSTN, NCKAP1, IQGAP3, PTPN9, STX17, AP3D1, HSPA5, RAB23, ANXA1, SNX27, AP3B1, PI4KB, WNK1, KHDRBS1, NAGLU, CALM1, ATP6V1A, MARK2, TRAPPC3, DCTN2, DGKK, PTPN1, EIF2D, AP1M2,
RAB5C, CHP1, SNX6, RASL11A, RHOA, VAMP7, TRIM28, EXO1, TBC1D22B, SLC30A9, EXOC5, FRMPD3, OSBPL11, PDZD8, TSG101, TAOK1, STAT5A, AP3M1, SDF4, CADPS2, USP8, BCAR1, ANXA9, CLSTN1, COG4,
MAPK14, RALGPS2, ARCN1, NKIRAS2, AFDN, DYNC1LI2, NELFA, ACSL4, MCM2, WASHC5, UHRF1, ARHGAP35, SCP2, KIF23, ECSIT, COPB2, ILKAP, LYN, S100A8, STAT6, DNM1L, DTNBP1, RAN, PRAF2, ANXA5,
TRRAP, USP54, RAB8A, CRTC2, KIF4A, STEAP3, VPS16, GNAI2, CCDC6, GOLPH3, PPP5C, ATP6V1C2, AIDA, RAB1A, PGAM5, RINT1, ATP6V1B2, REPS1, RHEB, SNX15, AGK, RRAS2, RAF1, RIMS1, SCAMP2,
PACSIN2, TTC28, EPHB2, EHD4, PRKDC, VTA1, WASL, APPL2, KLC1, PPP1R7, SEC31A, COPZ1, TIAM1, NUCLEOLIN, MAPRE1, SNX7, MAPK8, SACM1L, NRBP1, ATP6V1H, CHD3, TBC1D4, ATG7, SLAIN2, RAB20,
BLTP3B, GBF1, DENND4C, PPM1B, SEPTIN10, CUX1, MYO7B, PHB1, VPS35, SH3GLB2, PPP1CB, ARAP1, COG3, ANXA2, NIBAN2, RAB11FIP2, DNMBP, PRKCD, NF1, EXOC3, CHEK1, BCAP29, TRAPPC5, IRS2, OSBP,
SH3BP1, DYNC1I2, SEPTIN7, VAPB, LMNB1, MYH9, PPP4R3A, CDK17, GRTP1, PLS1, NRAS, IPCEF1, DOCK5, MAD2L1, TM9SF1, CRTC3, TSC1, SFT2D2, ZCCHC8, RABEP1, RAB14, CDC42EP1, SEC23A, CISD2, ARHGEF26,
TPX2, FGD3, STAT3, SPC25, CDK18, RAB19, PDS5A, SYNJ2BP, SNTB2, FERMT1, IQGAP1, SHD, MAPK7, GNA11, ADAM10, WWP1, DOCK11, HLA-DRA, USE1, TP53BP2, MAP2K1, EXOC2, ERGIC3, VPS26A, PDS5B,
CSNK1D, CYLD, GRB2, MOSPD2, WASHC2A, EIF2B3, HLA-C, SNF8, FOXO3, RUFY1, ACAP2, FLOT1, SHROOM3, KIF1C, PRKAR2A, SLC25A33, ARHGEF10L, EXOC8, HSPA1B, SMC1A, HOOK2, RPS6KA3, VPS4B, FLNB, SAMD4B,
CBL, PPP4R3B, SH3GLB1, CDC23, PLIN3, SHROOM2, CDK1, STAG1, PITPNB, MAPKAPK3, EXOC4, COIL, DYNLRB1, PIK3R1, SNX3, EXOC7, GNB1, JAK1, ACSF2, ATP6V1C1, TRAPPC4, SCAMP3, NAPG, RPS6KA4, ARHGAP1,
LAMTOR3, RABL3, EPS8L2, CNPY3, SMC2, RSU1, PIK3C2B, ACOT11, PARD3, DYNC1LI1, R3HDM2, BET1, ANKFY1, GOLT1B, SRGAP2, GNAI3, GTPBP1, RAB11B, BNIP1, STAMBPL1, GNAQ, GRIP1, STOML2, USH1C, PFKFB2,
MVB12A, MARK3, COMMD3, STX7, RACGAP1, ATR, RAB17, R3HDM1, SEC61B, TFRC, CTSA, PLEKHH1, EXPH5, COPE, SCFD1, GIGYF2, TBC1D9B, ITPK1, CEP250, ZWINT, TMED10, ARL1, EPS8, ARAF, TXLNG,
SMAD4, SELENBP1, FIG4, CANX, CLASP1, UBB, URGCP, VAPA, NSF, TNK1, CPNE1, LIMA1, RTKN, CDK5, SNX9, TNFAIP8, MAPK8IP3, XPO7, SEL1L, ATM, STX3, TTC19, TJP2, KIF5C, GOSR2,
LIN7C, CHMP2A, MOB1B, MAPKAPK2, ACSL3, CFL1, ARL15, MAP2K3, LSR, TAP2, VPS29, ERLIN1, SNX13, CGN, TPD52L1, RAB35, RAP2B, TAP1, CKAP5, HLA-DPA1, MAPK3, IRS4, OSBPL3, SCAMP4, NAAA,
PICK1, AP2A1, ERBIN, VAMP3, TAGLN2, EPB41L3, IST1, EPB41L5, SAMD4A, EHD1, PRKAB1, NEU1, SEPTIN9, GM2A, LRP10, ZFYVE1, DNM2, CDK16, DUSP3, ANXA6, HDAC5, CHMP1B, RAB18, FAM53C, ARFGEF2,
NEDD1, SFT2D3, SEPTIN14, VPS52, ZFPL1, CDC25C, MAP1S, CACYBP, KIAA1671, CYFIP2, GNAI1, SNX1, WLS, ASAH1, BAD, VTI1A, PHB2, UBD, TXLNA, RSF1, EDC3, ATG5, SAR1A, AGAP3, MAP2K4,
GIGYF1, ARF6, YKT6, PPP1R9B, SNAP23, KSR1, VAV2, ACTN4, TBC1D17, EPS8L3, PPT1, DYNLL1, DYNC1H1, DCTN3, PITPNM1, ATP6V0C, RANBP1, VRK1, TANC2, STX16, SWAP70, VPS39, PRKCI, BAZ1A, NCAPG,
SLC25A6, LRBA, ERGIC2, CPLX1, ARL5A, RAPGEF4, ANAPC7, RAB33B, RAB1B, RAB9A, KIF5A, PLEK2, NUP50, ATP6V0D1, SNX8, AP3S1, SNX2, SMAD2, RACK1, RABAC1, CAB39, OSBPL8, HSPA8, TBC1D5, KLC4,
DIAPH1, TUBGCP2, MAPK13, KIF1B, PHLDA2, PMF1, STAT1, HLA-DRB1, BAIAP2, SMC4, VPS45, RRAS, APP, GOSR1, HDAC7, AKT1S1, RAPGEF6, ACOT13, STARD10, GLYR1, SHKBP1, AP1G1, VPS36, MTOR, USO1,
CHMP5, ARF4, SORBS1, STAT5B, AMPD2, LGMN, XPOT, DCAF7, VPS4A, KLC3, NCKIPSD, YWHAB, SKP1, PDZD11, FLII, COPG1, AP1S1, EPHA2, RIC8A, RAB6A, GNAS, STK38, SCARB2, GRIPAP1, PAK4,
EIF4E2, MAP3K2, DST, PIK3R4, RAB5B, MTMR12, PTPN23, DOCK1, PLEKHA7, KNTC1, PLEKHF2, ADRM1, RAB43, CDK4, AHNAK, SYK, GARRE1, HAX1, RAP1GDS1, AP2B1, STK39, PHLDB2
